Disease: thanatophoric dysplasia
Species: Homo sapiens
Database: Rat Genome Database disease ontology annotations
Description: An osteochondrodysplasia that results in short arms and legs with excess folds of skin.
Identifier: DOID:13481
Synonyms: Thanatophoric Dwarfism; Thanatophoric Dwarfisms; thanatophoric dysplasias; thanatophoric short stature
Parent terms: is a osteochondrodysplasia; is a achondroplasia; is a Infant, Newborn, Diseases; is a Congenital Limb Deformities
Child terms with annotated genes: Torrance type platyspondylic dysplasia (5); Thanatophoric Dysplasia, Type II (1); Thanatophoric Dysplasia, Type I (1)
Evidence codes: EXP inferred from experiment; IAGP association of genotype and phenotype; IEP expression pattern; ISO sequence orthology; ISS sequence or structural similarity

Genes annotated directly (2):
- FGFR3 (fibroblast growth factor receptor 3): EXP from CTD PMID:19855393; IAGP from ClinVar PMID:10; IAGP PMID:10073901; 4 more
- HSPG2 (heparan sulfate proteoglycan 2): ISS from MouseDO

Further genes annotated to more specific terms (4):
- B4GALT7 (beta-1,4-galactosyltransferase 7)
- COL1A1 (collagen type I alpha 1 chain)
- COL2A1 (collagen type II alpha 1 chain)
- DYNC2H1 (dynein cytoplasmic 2 heavy chain 1)
